Organism: Homo sapiens
Source: ChIP-Atlas target genes
Method: ChIP-seq peaks within 1 kb of the transcription start site, averaged over public experiments; at most 1,000 genes are listed

Genes ranked by mean peak score (1000):
SPRTN, EXOC8, PHF12, SRSF10, HEMK2, DNAJA3, ANKRD26, RAB35, CCDC12, ADI1, SUGP2, ARMC6, LUC7L2, SMARCA4, VDAC3, XRCC5, MLST8, MTRNR2L2, POU2F1, STK32C, LRRC27, C10orf88, FAM222B, BANP, PDRG1,
TUBD1, RPS6KB1, FAM220A, PAGR1, KHDRBS1, PRMT2, ENTPD6, MTRNR2L8, POLA2, SDHA, CCDC127, CXorf38, RAD21, TSLIG3A, RANBP3, ACTN4, BNIP3, LONP1, CATSPERD, SNAP47, JMJD4, PABIR1, SAYSD1, NBPF1, VPS26B,
NCAPD3, XPO5, POLH, ZC3H8, ZBED11, SYNGR4, TOLLIP, MCRS1, CENPBD1P, PTPN4, NPRL3, PPP6R1, ATP6V0E2, SAMHD1, MAP2K2, THAP7, RPP38, GTF3A, ZBTB17, ABCF3, DAGLB, EHMT1, INTS13, FGFR1OP2, RABIF,
LAMP1, DDRGK1, FAM24B, MAN1B1, ABCA3, HNRNPH1, CHMP7, C1orf74, FMC1-LUC7L2, MRPL54, MRPS18C, HELQ, CKLF-CMTM1, CKLF, SPPL2B, LSM7, MTHFSD, CBX5, RAB18, EID2B, MYPOP, ZNF12, WIPI2, HNRNPA1, HNRNPL,
FMC1, GARIN5A, EMC10, PREB, NAGK, TMEM250, NDEL1, MIS18A, IFNAR1, TMEM209, NANP, XRCC2, SH3YL1, ACP1, HNRNPH3, RRP1, SMIM11B, SMIM11, HASPIN, ALKBH5, LOC100287896, LIPT2, SLC2A11, SUMF2, DENR,
KDM8, TRIM37, AKAP1, PBLD, PITPNB, CRTC1, PATL1, ERCC6L2, RCBTB2, SOD2, PPP1CB, PPP2R3B, NOB1, MAP2K7, CDC7, PPP2CA, YEATS4, FADD, CDC5L, TMED4, NPM1, DCAF8, MOK, SELENOI, ADGRF3,
SLX4, MRPL45, SSNA1, ANAPC2, WDR4, STYXL1, NELFCD, CACYBP, LOC100289561, CCNT2, SPDL1, HINT1, STXBP4, COX11, TMEM141, SLC25A11, RNF167, SEC22C, PTK2, RPL36, CHD1, SKA3, MRPL57, OPA1, ZNF576,
IRGQ, SRSF1, SAFB2, SAFB, OARD1, NFYA, SLC39A7, RXRB, RPL10A, NOP14, GRK4, MTCH2, SLC35E2A, USP21, MARCHF7, LOC730183, BTBD10, TIPIN, SRCAP, PUF60, RBM17, NME1-NME2, NME1, TRMO, ASNSD1,
ASDURF, TXNL1, RTL10, GNB1L, SNRNP70, ZZZ3, TMEM18, POLR2J3, NPAS4, EIF2D, FUT8, RPL12, LRSAM1, FAM120B, NUP107, SMG9, COPB2, VPS13A, TRMT61B, RSRP1, SGTA, CCDC86, AMZ2, TUBGCP5, NUP214,
XPC, LSM3, ZNF583, CCT5, ATPSCKMT, TAS1R1, NOL9, PRDX1, NOC4L, DDX51, NUP50, COQ9, CIAPIN1, HP1BP3, RPS19, DCAF6, MRPL24, MAD1L1, MSL2, NCAPG, SPOP, RALGAPB, DHDDS, QRICH1, TOMM20,
RAD23A, PPP4R3B, MPC2, GMCL1, NCOA4, ANKFY1, CWC25, CDK12, CCNC, TOR1AIP1, RPS11, ARF3, OSCAR, NDUFA3, CCT8, RPS7, C5orf24, RPS6, TDP2, ACOT13, GRB2, C6orf89, SMG5, THOC3, SLC15A4,
SCAMP5, NAA35, THAP5, DNAJB9, MAGOHB, SLC35E2B, TAOK1, TBC1D5, DPF2, EEF1AKMT1, PARK7, ECHS1, ASXL1, PSMD5, POP7, TMCO1, FBXO31, UHRF2, SARS1, SUPT5H, JOSD2, GPAM, CCNQ, SRRM1, INTS7,
DTL, CASP2, ERGIC2, CRB1, DYNC2I1, WDR73, ZFP91, GPBP1, RBM42, TAX1BP3, EMC6, APBA3, COASY, NOL11, PPME1, C2CD3, AKAP11, POM121, HAUS5, BLOC1S4, MAPK14, ACAT2, GDF5, CEP250, TTC32,
CAPZA2, AP3B1, GPATCH3, RPL17-C18orf32, RPL17, SMIM14, MAK16, RFC5, ARFGAP3, COP1, CAND1, RPS28, NDUFA7, TBL3, LTV1, RBAK-RBAKDN, RBAK, ZNF286A, AURKAIP1, CHAF1A, TZMP1, NAPG, SNX5, MGME1, TIGD1,
EIF4E2, FAM135A, NAA38, CYB5D1, MRS2, PURA, C6orf136, FSIP1, GID8, DIDO1, DNAJC27, ATF2, CISD1, SMIM10L1, PRH1-TAS2R14, DRC4, FBRS, NKTR, NDUFA11, PDXDC1, UBE2D3, DBR1, DARS1, ZBTB2, MAP1LC3B,
WDR13, DYRK1B, MRM3, GLOD4, HSPA4, ETFA, CEP350, AHCTF1, VMAC, STRIP1, CFAP70, EHD1, IREB2, MRPL55, RNF149, NDUFA8, MORN5, USP10, CDC34, SHBG, FXR2, MMS22L, UTP25, XPO7, TTC23,
LRRC28, NUF2, PAPSS1, SMARCC1, STS, PUDP, GMPPA, POLDIP3, SCAF11, RAB33B, ZMYM4, LPXN, SIRT5, PALB2, HSF1, DCTN5, BOP1, EPS15L1, C8orf48, EIF4A3, SRD5A1, USO1, TMEM70, PSMB2, HERC1,
PRELID3B, MATR3, HINFP, EIF5, UROS, BCCIP, CYCS, ICMT, ZNF638, NOP16, HIGD2A, RSL1D1, MINK1, TRIAP1, SHPRH, ZNF664-RFLNA, ZNF664, CCDC92, CC2D1A, BRME1, WDR18, EIF5A, U2AF2, MAPKAPK5, KIFAP3,
TFB2M, CNST, MTG1, ARPC2, PEMT, RBM15, SYS1, SRP19, AP2B1, MYL5, ATP5ME, FAM76A, FASTKD2, SUGP1, MAU2, MAP3K7, SLC38A12, NAT9, SCAND1, ESRRA, RPL27A, ATAD3A, RPS15, HBS1L, SRRT,
CSDE1, SEC62, EFHC1, NFYC, AASDH, GTF2H3, EIF2B1, DFFB, CEP104, PRKDC, MCM4, UTP18, MBTD1, TMEM63B, MRPL14, VMP1, PTRH2, TIGD6, HMGXB3, MBTPS1, DRG2, TMEM43, MICOS10-NBL1, MICOS10, CHCHD4,
EID1, WDR43, ZNG1E, KIAA1191, GATD3B, GATD3, HSBP1, SLC25A4, SEPTIN7, RCC1, NUP153, MRPL21, IGHMBP2, TMEM63A, MAPKAP1, TENT4A, MORF4L1, MED1, NUDCD2, HMMR, TIA1, CNP, PRDM4, LANCL2, MRPS7,
GGA3, DSN1, CUL3, CCDC93, PUM2, MKNK2, RPL7A, MED22, ADAT1, ZCCHC14, MRNIP, SF1, WRNIP1, GZF1, C15orf40, ATF7-NPFF, ATF7, DHX37, CD2AP, NBPF3, TMX1, ZNF346, CELSR3, CHMP2A, DCTN2,
POLR2J, RPL8, ALG8, GOLGA1, RFX1, CDC20, NR1D1, PXMP2, POLE, THAP1, FIP1L1, WDR27, C6orf120, THADA, GLCE, KIN, ATP5F1C, SPAG16, CIAO3, IKZF5, ACADSB, WWOX, DLGAP4, PPM1G, DNTTIP2,
POLR2J2, SLC12A2, APTX, ARHGAP35, ZNF317, RBPJ, RPS29, RC3H2, KDM3A, CFAP418, TSEN2, B9D1, SBNO1, DCP1A, YIPF3, POLR1C, UBR3, PIAS4, ING1, GRWD1, MRTFB, CPLANE2, NAT10, WDR77, ATP5PB,
ZNG1C, ADPGK, PTBP1, RNF130, PHF7, BAP1, TGOLN2, ENDOV, FAF1, USP54, RBM26, SF3A3, LINS1, ASB7, SMG7, COPS3, ZNF248, CHUK, PCGF1, ZFC3H1, THAP2, AMACR, ATP5MC2, CFAP410, HSPH1,
SRSF11, SMARCA5, RNF32, RBM18, MRRF, MBD1, CAPN7, STX16, MICU2, UIMC1, RNPC3, E2F6, CD320, CCDC77, AGBL3, NRBF2, CLPTM1L, RAD23B, ZBTB14, TRAPPC2, OFD1, ANKRD13C, IPMK, RPRD2, TSSC4,
PGRMC2, EIF2S2, PAXBP1, KIF22, TMEM127, CIAO1, UPF1, NSUN3, DHFR2, DNAJB4, CNOT4, GDI2, PFKFB4, TSACC, CCT3, MTHFD1, NAPB, IMP3, CCNT1, SNRPC, WWP1, ZNG1F, ASH2L, DNMT1, SIPA1L1,
EXOSC10, XKR7, FANCD2, DHX9, C1orf53, INO80C, ATP5PO, PCBP1, ANO10, ABHD5, IPO11, AGA, MFSD8, LIN7C, ABHD18, ZKSCAN2, POLR2E, NFXL1, DUS2, DDX28, ARF4, WDR6, EIF1AD, BANF1, YOD1,
INKA2, DDX20, SEH1L, NRF1, TMEM183A, ZNF692, TIGD5, EEF1D, POFUT2, PPA1, IFRD1, ETF1, RBBP5, ACAD9, TADA3, ARPC4-TTLL3, ARPC4, PFKFB2, TMX3, CCDC102B, PRPF39, APOLD1, DMAP1, TOP6BL, FZR1,
SPG7, NPTN, ZNF420, GEMIN7, EIF2S1, ATP6V1D, ZC3H14, NUP62, IL4I1, ATF5, YIPF2, TIMM29, RELCH, PIGN, POLRMT, DLD, KBTBD6, CCSER2, SPEN, DDX19A, TAB3, SLC30A5, SMARCD2, SLC35B4, IQCC,
TMED3, IQSEC3, CENPS-CORT, CENPS, FAM149B1, ECD, SNRPB2, VPS13C, ERICH6, MRPS18B, CSNK1A1, ZNF473, VRK3, ZNF182, SPACA5, HEXIM1, PHF23, DSE, RAPGEF6, RPS15A, PCIF1, UQCR11, KCTD13, GORASP2, ZNF414,
UNG, METTL16, ELP6, TMEM109, SAXO1, RRAGA, NOL7, PIGF, CRIPT, PDCL3, ZNF652, NDUFS7, MED9, RLF, FITM2, SREBF1, TMEM101, SMC4, IFT80, TSPYL1, THAP12, GVQW3, CBLL1, MED23, CCDC59,
PGP, STX1A, PAPOLA, PPIL3, NIF3L1, TRAM1, USP39, ERLIN2, DDHD2, SPAST, CLIP4, MOCS2, ASPH, SPECC1L, CNTROB, AIP, RPS6KB2, EED, KATNIP, GTF3C1, CCNI, ZNF136, CUL5, TBCCD1, BTF3,
ZSCAN22, DHX34, CARNMT1, TAOK2, RPL26, PIGW, MYO19, ZNF614, COX18, APC, MYO9B, HAUS8, RFXANK, BORCS8, FUBP1, ERCC6, COX6A1, BRD2, CCNJ, SNX25, PNN, CFAP97, CREBZF, WDR74, FAM227A,
CBY1, MMAA, USP47, ZDHHC12, PDCD6IP, INTS9, HMBOX1, TATDN3, NSL1, UGGT2, ARMC2, SEC14L1, WASHC2C, RRM1, IPO4, GOPC, UQCC4, CLN5, TMEM245, ASCC1, ANAPC16, CCNL1, SLC39A9, LSG1, ERH,
TERF2IP, KARS1, NDUFS3, KBTBD4, HEATR3, INO80, ATP6V1C1, MARS2, PGAM1, CLPTM1, LIG4, SNRPD1, DDX42, CCDC47, RMI1, HNRNPK, UQCC1, RBM7, C11orf71, ATXN1L, LAGE3, LRPAP1, MRPL40, HIRA, PCMTD1,
AGL, TSPAN10, PTCD3, POLR1A, NPLOC4, CEP20, MPHOSPH6, PLEKHA8, SLC35A4, APBB3, INTS12, GSTCD, ACOX3, TBK1, SMNDC1, GFPT1, EID2, TMEM120B, GTPBP10, NOP9, DHRS1, ZMYM1, MRPL44, CIPC, ZSWIM7,
TTC19, SEC63, SCML1, BZW1, ZYG11A, ZBTB21, CC2D1B, NOC3L, GPAA1, ATP6V1G1, HMGB1, SPTLC1, VARS2, RPS2, SLU7, USPL1, GAA, HTR5A, SNRPG, DEDD2, ANKRD54, STAG1, DNA2, MSRA, SELENOT,
MROH1, SPATA33, PPAT, PAICS, RSPH3, YY1, ANGEL2, IBA57, PAIP2, HES4, COX7B, TRMT44, PPP5C, CCDC150, PWP1, S100A13, CHTOP, COQ3, CLASP1, CCAR2, SRPRB, TXNDC9, PSMA2, MRPL32, ZNF566,
BCLAF1, CYRIB, MST1, EIF5B, TRPM7, ABCC10, ZNF747, TRIM46, KRTCAP2, ATG5, MBD3, CEP295, GABPB1, DNAJC25-GNG10, DNAJC25, UPF2, PMS1, ORMDL1, PTTG1IP, DNAJB12, PUSL1, ACAP3, RPP14, HTD2, UBN2

Factor: BRCA1 (BRCA1 DNA repair associated)
